Organism: Homo sapiens
Source: Harmonizome dataset PFOCR Pathway Figure Associations 2024
Set type: pathway
Association: protein-pathway associations extracted from figures in published literature
Measurement: association by literature curation

Genes (37):
PLSCR1, NR4A2, SNCA, NTRK2, CHRNA4, SYN1, CCK, IL6, SYN2, AIP, CCL5, PTGS2, RET, CD74, ACE2, HLA-DRA, AGT, AKT1, ABL1, TREM1, IFNG, STAT1, ISG15, DUSP1, IRF7,
EMP1, IL1B, RBP4, CHRNA6, TUBB3, CCL2, CHL1, ID1, TNF, RSAD2, MX1, TP53

Gene set: PMC10487929__F6
Influence of COVID-19 on SNCA expression and PD (Pathway Figure Optical Character Recognition, )
Study: PMC10487929
Link: https://pfocr.wikipathways.org/figures/PMC10487929__F6.html
